SPIC (Spi-C transcription factor)
Homo sapiens, ChEA3 tissue library, lung

Content: genes co-expressed with the factor in samples of this tissue

Co-expressed genes (300):
TSPY9, TSPY1, TSPY8, MTCO3P7, TSPY4, FABP7, HPRT1P1, MTND2P22, AC134915.1, SERPINB12, OR11J5P, AC103563.3, NLRP7, UBD, MMP20, AC103563.2, STRA8, LL22NC03-30E12.10, MTCYBP8, POTEE, ASCL4, GPR156, IGHV1-69-2, CD200R1L, MTND5P29,
POTEF, FOXN1, RP11-162O12.1, IGKV1-5, COL22A1, IGHV1OR21-1, RP11-32B5.2, IGKV1-33, RP11-109E12.4, MTATP6P4, SCUBE3, MTND6P8, NBEAP1, BAGE2, IL22RA2, VCAM1, SOS1, IGKV3-7, LTF, RP11-341D18.2, NCCRP1, IGHV1-58, FAR2P4, SPATA31E1, POTEI,
PRRX1, KEL, IGHV3-23, RPL39P28, RP11-146E23.2, CASP14, MTCO1P7, IRF6, IGHV3-21, MMP7, FOXI1, TCP11, RPL32P14, IGHV4-34, EPYC, SPATA31C2, STAT1, AC018865.11, ADAMDEC1, IGKV1OR2-3, LY6D, KLHL24, HIVEP1, CCDC144NL, PPM1H,
IGHJ4, USF3, ELK4, IGHV1-18, MTND5P5, IGKV3-20, MED15P7, CTD-2269E23.3, RASSF6, NDUFB10P2, OCA2, IGLL4P, MTND1P29, IGLV2-14, NBPF20, IGKV4-1, IGHV4-61, CR2, TP53INP1, LRRC58, SLC9A3P2, BCL11A, BIRC3, RP3-393B19.1, GSK3B,
MS4A1, IGHJ2, KRT77, IGKV2-28, RICTOR, RP5-1173P7.1, ATF7IP, AC008074.5, ISCA1P3, OR2I1, MMP12, TRIM51CP, RP11-379F4.1, HEPHL1, RP11-71B7.1, RP11-256K9.1, RP11-336N8.1, MTND4P27, LRRC55, VN1R92P, RP11-200A13.2, IGHG4, MXRA5, LGALS7B, MGAM2,
IGLC3, HELZ, RB1CC1, BPTF, IGHV1-46, CXCL13, CH17-60O17.5, TDRD12, XRN1, RP11-157F24.1, FTHL17, MTRNR2L1, PIRT, RP11-673D15.7, RP11-1082L8.1, IGHG2, ZNF451, BLK, AC079781.7, ATM, CSRNP3, KLHDC7B, JAK2, TSPY13P, EEF1A1P20,
TMEM39A, RPL36AP29, CLDN1, BCL2, CTD-2085J24.5, CSTA, IGHV1-2, ARL6IP1P3, TMEM178B, CCL25, LGI2, NIPBL, FAM151A, CHD6, MRPS33P4, ADAM28, IGKC, POSTN, AC016292.3, GATM, AC005229.5, ATP2C1, DASS-397D15.4, ZNF609, MYBPC1,
IGHV4-55, MTCO1P20, MTND3P2, C1orf74, CTC-338M12.13, PAPLN, IGHV2-70, PERP, CCL19, IGKV1D-39, MED15P5, RP11-767L7.2, CNTNAP2, MOB1A, RP11-925D8.1, UTP25, BRWD1, TULP4, MYCBP2, POTEH, RP11-379B18.1, CEP192, CCSER1, RP11-799D4.1, IGKV3-11,
IGLV3-1, FAR2P1, DGKZ, POTEG, KHDC1L, ROBO1, CEP350, TPT1P11, NF1P8, CDC42EP4, RP5-905H7.10, THBS2, CNN2P9, IGHV3-33, TLR1, METTL24, UTY, TSPYL5, IGLV1-44, SCAF8, NAA50, OR10D3, GOLGB1, HMGN1P16, IGHV1-24,
IGLC2, IGLV2-8, BLNK, BMP2K, TG, AC092570.3, IGHG3, MGA, FBXW7, MED13L, NCR2, TFAP2B, MAGEA9B, AC068135.1, MTRNR2L11, RP11-1006G14.3, DTX3L, CHI3L1, ANKH, CLASP1, CHST2, SFRP2, STAT2, KPLCE, RP11-382A20.1,
PHF20L1, S100A7, RP11-294C11.8, SKIL, SLC9C1, RP11-390P2.2, IGHG1, MAP3K2, POGLUT1, SERPINF1, POTEB, EFR3A, SUMO1P1, TLR10, CALML3, SP1, MARCHF1, IGHJ3, RP11-561N12.5, IGHV3-49, ANKRD36BP2, PLLP, NDUFA5P11, VAV3, KRT38,
SMCHD1, CYP7B1, IKZF2, POU2AF3, IGLC1, IGHV5-51, RP11-225N10.3, ZNF736, MTRNR2L12, CELSR2, HSPE1P13, ANKRD36P1, FZD6, KMT2C, USP34, FCRL5, IGHJ5, C7orf33, IGKV1-12, SERBP1P6, ETV6, CD19, PHIP, MDN1, RP4-801G22.2
